Organism: Homo sapiens
Source: Enrichr library GO Biological Process 2026
Set type: genes annotated to a Gene Ontology biological process
Resource: http://www.geneontology.org/

Genes (40):
- BOP1 (BOP1 ribosomal biogenesis factor)
- BRIX1 (biogenesis of ribosomes BRX1)
- C1QBP (complement C1q binding protein)
- DDX3X (DEAD-box helicase 3 X-linked)
- DHX29 (DExH-box helicase 29)
- DHX37 (DEAH-box helicase 37)
- EFL1 (elongation factor like GTPase 1)
- EIF1AX (eukaryotic translation initiation factor 1A X-linked)
- EIF2A (eukaryotic translation initiation factor 2A)
- EIF5 (eukaryotic translation initiation factor 5)
- EIF5B (eukaryotic translation initiation factor 5B)
- EIF6 (eukaryotic translation initiation factor 6)
- ERAL1 (Era like 12S mitochondrial rRNA chaperone 1)
- FAU (FAU ubiquitin like and ribosomal protein S30 fusion)
- MDN1 (midasin AAA ATPase 1)
- MPV17L2 (MPV17 mitochondrial inner membrane protein like 2)
- MRM2 (mitochondrial rRNA methyltransferase 2)
- MRPS2 (mitochondrial ribosomal protein S2)
- MTERF3 (mitochondrial transcription termination factor 3)
- MTERF4 (mitochondrial transcription termination factor 4)
- NGRN (neugrin, neurite outgrowth associated)
- NOA1 (nitric oxide associated 1)
- NOP2 (NOP2 nucleolar protein)
- NOP53 (NOP53 ribosome biogenesis factor)
- NPM1 (nucleophosmin 1)
- PWP2 (PWP2 small subunit processome component)
- RCC1L (RCC1 like)
- RPL10L (ribosomal protein L10 like)
- RPL11 (ribosomal protein L11)
- RPL5 (ribosomal protein L5)
- RPS14 (ribosomal protein S14)
- RPS19 (ribosomal protein S19)
- RPS28 (ribosomal protein S28)
- RPSA (ribosomal protein SA)
- RPSA2 (ribosomal protein SA 2)
- RRP7A (ribosomal RNA processing 7 homolog A)
- RRS1 (regulator of ribosome synthesis 1)
- SBDS (SBDS ribosome maturation factor)
- VCX (variable charge X-linked)
- ZNF574 (zinc finger protein 574)

Gene set: Ribosome Assembly (GO:0042255)
